Organism: Homo sapiens
Source: GenCC gene-disease validity submissions

Genes (1):
- CEL (carboxyl ester lipase): moderate (autosomal dominant, ClinGen) PMID:16369531 PMID:19760265; strong (autosomal dominant, Genomics England PanelApp); limited (unknown, Labcorp Genetics (formerly Invitae)) PMID:16369531 PMID:23565203; moderate (autosomal dominant, Laboratory for Molecular Medicine)

Disease: maturity-onset diabetes of the young type 8
Identifier: MONDO:0012348
